# cyanocobalamin reductase (cyanide-eliminating) activity (GO:0033787)

Organism: Mus musculus
Source: miEAA, GO Annotations indirect mature

microRNAs (17):
- mmu-miR-669e-5p
- mmu-miR-339-5p
- mmu-miR-10a-5p
- mmu-miR-876-5p
- mmu-miR-709
- mmu-miR-1898
- mmu-miR-335-3p
- mmu-miR-431-5p
- mmu-miR-363-5p
- mmu-miR-421-3p
- mmu-miR-298-5p
- mmu-miR-694
- mmu-miR-1264-3p
- mmu-miR-1199-5p
- mmu-miR-706
- mmu-miR-10b-5p
- mmu-miR-505-3p
